# Chromosome UScaf1441

Organism: Sus scrofa
Source: miEAA, miRBase Chromosomes precursor

microRNAs (1):
ssc-mir-7143
